Organism: Caenorhabditis elegans
Source: WormBase anatomy annotations
Further genes annotated only to more specific terms: 1219

Genes expressed here (10):
- pry-1 (Axin-like protein pry-1): WBPaper00005278 | partial, WBPaper00005278
- dop-2 (Dopamine receptor 2): partial, WBPaper00006021
- acn-1 (Inactive angiotensin-converting enzyme-related protein): partial, WBPaper00006295
- egl-5 (Homeobox protein egl-5): enriched, WBPaper00026629; WBPaper00048690
- set-1 (Histone-lysine N-methyltransferase set-1;SET domain-containing protein): partial, WBPaper00005352
- spe-39 (Spermatogenesis-defective protein 39): partial, WBPaper00006130
- pam-1 (Puromycin-sensitive aminopeptidase): partial, WBPaper00006165
- cat-2 (Biopterin-dependent aromatic amino acid hydroxylase family profile domain-containing protein;Tyrosine 3-monooxygenase): partial, WBPaper00006021
- ina-1 (Integrin alpha ina-1): partial, WBPaper00002850
- ceh-13 (Homeobox protein ceh-13): partial, WBPaper00005094

Genes expressed here: enriched, WBPaper00026629 (303):
msp-33, scl-9, C01G10.17, mai-2, clec-208, rap-3, T10D4.7, rpl-39, msp-78, clec-263, F58A4.1, clec-221, nas-24, peb-1, msp-56, Y19D10A.6, C16C8.10, T04A6.2, msp-64, ugt-48, msp-79, dpy-7, C16C8.8, C08F8.9, sec-61.G,
col-148, cat-1, M176.10, lys-7, cox-6C, tag-329, nhr-116, eif-3.K, K02E10.4, ZC239.5, T03D8.6, cah-4, mpst-4, W08E12.5, K12H6.9, tyr-5, clec-99, cwp-1, msp-76, bltp-3B, nas-19, srlf-17, cut-3, F47C12.13, lpr-4,
F40A3.3, K12H6.4, R07E4.3, F40G9.5, col-68, C29F9.2, T13F2.9, msp-51, rml-3, rips-1, K10B4.1, E02H9.9, F49F1.2, C15F1.2, K02B12.6, clec-137, gly-8, K01D12.3, C16C8.9, D2096.5, clec-161, spig-14, spe-27, nsph-3.1, F40G9.7,
clec-52, msp-45, tni-3, F57H12.6, msp-10, lpr-3, phyh-1, spch-3, F36H12.17, srlf-3, nssp-63, F35C12.7, scl-7, T22B7.8, C49C3.11, R03H10.4, C27D9.2, cwp-2, scvp-1, let-4, dpy-8, lpr-6, F59B2.12, dpy-2, C18C4.7,
K04H8.3, F43C11.2, pgp-5, F35C12.3, spp-4, nduc-2, Y53H1B.2, F40G9.14, sym-1, msd-4, msp-40, cox-6B, cepr-104.3, Y43F8C.13, T19C9.8, ram-5, F59A6.3, ins-19, nsph-3.2, nas-17, hpo-33, ins-31, B0454.6, txdc-9, clec-95,
F56D2.8, F40G9.15, Y71H2AM.20, lec-6, pgph-1, dpy-10, Y51A2D.8, asns-2, msp-59, Y39G8B.7, T22G5.1, R186.3, clec-217, Y50E8A.2, ndua-5, C35B1.3, F55A11.1, Y47D7A.11, cyn-6, msd-3, pbs-6, srlf-7, vglu-3, C10C5.5, T08G5.1,
C33F10.8, dpy-9, W08E12.9, R53.8, F38E1.10, scl-8, C01G10.4, F07G6.8, mtl-2, Y59E9AR.7, T26A8.3, lbp-8, R186.8, nas-3, clec-73, fkb-5, W08E12.2, H31G24.1, msp-77, R05G6.1, clec-133, ttbk-8.1, cwc-15, cyn-3, ZC239.6,
F47C12.11, F49F1.4, nep-25, glf-1, Y110A2AL.6, Y50E8A.8, rbm-3.1, grl-10, irg-4, F53F1.2, msp-53, noah-2, T14B4.19, C14C6.5, acbp-3, wrt-10, kcc-3, K09C8.2, msp-65, C16C8.27, hpo-2, T02H6.9, msp-50, clec-42, ZK1290.1,
mlt-11, F18E9.7, rps-24, msp-36, T08B2.12, F26A1.8, msp-3, far-3, pqn-11, T19C9.10, W02B3.7, abtm-1, C33G3.5, cla-1, F47C12.12, hpo-8, B0457.4, lgc-54, far-5, gba-1, sod-1, srlf-18, Y11D7A.16, F49F1.10, clec-159,
pfd-4, clec-136, smz-2, msp-152, B0511.11, R01E6.5, try-11, msp-113, clec-53, clec-108, K08B12.1, T27A10.6, msp-31, Y38E10A.14, C09G12.5, Y39B6A.9, C48E7.7, C50F7.5, scl-2, ostd-1, Y110A2AL.7, msp-74, calu-1, C06E7.88, cnc-3,
F11G11.14, C45G9.10, clh-1, F28C6.10, clec-138, T23F11.2, Y74C10AR.2, mpst-7, gpa-2, T16A9.5, srz-37, dpy-3, Y47D7A.9, srb-13, clec-158, gipc-2, F09C6.10, msp-55, chil-24, K07F5.17, lpr-5, msp-57, cdh-7, T07A9.14, rab-3,
sss-1, E01G4.5, F47C12.7, argn-1, C48B4.12, clec-197, clec-17, gst-9, try-5, C16C8.17, ify-1, C10C5.3, col-64, C14E2.4, mab-3, C16C8.22, pgph-2, F32D8.13, F49F1.9, ugt-26, tom-1, ZK1290.11, cutl-7, Y4C6A.68, Y69H2.3,
K11D12.6, Y25C1A.2, ttr-26

Genes expressed here: enriched, WBPaper00048690 (142):
- rig-5 (Ig-like domain-containing protein)
- fmi-1 (Cadherin EGF LAG seven-pass G-type receptor fmi-1)
- F59B10.4 (uncharacterized protein)
- lgc-50 (Ligand-gated ion channel 50)
- ist-1 (IRS-type PTB domain-containing protein)
- VC5.2 (Laminin EGF-like domain-containing protein)
- fasn-1 (Fatty acid synthase)
- ZK1053.4 (SET domain-containing protein)
- ceh-75 (Homeobox domain-containing protein)
- Y59A8B.21 (MFS domain-containing protein)
- T26C12.3 (RING-type domain-containing protein)
- col-181 (Nematode cuticle collagen N-terminal domain-containing protein)
- cubn-1 (Cubilin homolog)
- hum-4 (Myosin motor domain-containing protein)
- C11E4.6 (ANK_REP_REGION domain-containing protein)
- ztf-11 (Zinc finger protein ztf-11)
- T01B10.5 (uncharacterized protein)
- nhr-282 (NR LBD domain-containing protein)
- nhr-167 (Nuclear hormone receptor family member nhr-167)
- Y41D4B.6 (uncharacterized protein)
- jmjd-3.3 (JmjC domain-containing protein)
- lep-5 (ncRNA)
- F58E6.11 (uncharacterized protein)
- pnk-4 (4'-phosphopantetheine phosphatase)
- C05G5.1 (MFS domain-containing protein)
- nep-26 (Neprilysin)
- ptr-6 (SSD domain-containing protein)
- gar-3 (Muscarinic acetylcholine receptor gar-3)
- clec-12 (C-type LECtin)
- pes-8 (Patterned Expression Site)
- T03E6.9 (Serpentine Receptor, class H)
- T05A8.6 (DUF281 domain-containing protein)
- F13A2.5 (M-phase phosphoprotein 6)
- C18H9.5 (Major facilitator superfamily (MFS) profile domain-containing protein)
- cec-1 (Chromo domain-containing protein cec-1)
- anoh-2 (Anoctamin)
- egl-44 (TEA domain-containing protein;Transcription enhancer factor-like protein egl-44)
- fbxa-189 (F-box domain-containing protein)
- fbxb-7 (F-box domain-containing protein)
- egl-15 (Myoblast growth factor receptor egl-15;receptor protein-tyrosine kinase)
- eff-1 (Protein kinase domain-containing protein)
- glb-23 (Globin domain-containing protein)
- ptc-3 (Protein patched homolog 3)
- fbxb-72 (F-box domain-containing protein)
- nsy-4 (Clc-like protein)
- nuc-1 (Deoxyribonuclease-2)
- jmjd-3.2 (JmjC domain-containing protein)
- F46G10.2 (ILCR1 Ig-like domain-containing protein)
- F53C3.7 (uncharacterized protein)
- lrp-2 (EGF-like domain-containing protein)
- nlr-1 (Neurexin like receptor 1)
- unc-5 (Netrin receptor unc-5)
- adt-3 (Peptidase M12B domain-containing protein)
- pgp-10 (P-GlycoProtein related)
- srsy-2 (G_PROTEIN_RECEP_F1_2 domain-containing protein)
- T24E12.3 (Dimer_Tnp_hAT domain-containing protein)
- cank-26 (Cilia- and flagella-associated protein 157)
- acs-2 (Medium-chain acyl-CoA ligase ACSF2, mitochondrial)
- F53A2.9 (F-box associated domain-containing protein)
- daam-1 (FH2 domain-containing protein)
- ncr-2 (NPC intracellular cholesterol transporter 1 homolog 2)
- set-12 (SET domain-containing protein)
- prx-3 (Peroxisomal biogenesis factor 3)
- C34F6.10 (Fibronectin type-III domain-containing protein)
- C06A12.3 (GSKIP domain-containing protein)
- unc-77 (Sodium leak channel NALCN)
- C45G7.4 (RING-type domain-containing protein)
- Y38F2AR.12 (5-oxoprolinase;Hydantoinase B/oxoprolinase domain-containing protein)
- F19B10.2 (HOOK domain-containing protein)
- Y43F8C.3 (BTB domain-containing protein)
- Y43C5A.3 (FIP (Fungus-Induced Protein) Related)
- ifas-1 (PUD1_2 domain-containing protein)
- acly-2 (ATP-citrate synthase)
- F21C10.7 (Ig-like domain-containing protein)
- F35H10.10 (G-protein coupled receptors family 3 profile domain-containing protein)
- pes-1 (Forkhead box protein pes-1)
- C13E3.1 (Separase)
- cpg-24 (Chondroitin sulfate proteoglycan 4)
- kcc-2 (K+/Cl-Cotransporter)
- ncx-3 (Calx-beta domain-containing protein)
- glp-1 (glp-1/Notch intracellular domain)
- ZC581.3 (CPG4 domain-containing protein)
- M60.7 (SOCS box domain-containing protein)
- elt-6 (Transcription factor elt-6)
- par-1 (Serine/threonine-protein kinase par-1)
- enpp-1 (Ectonucleotide pyrophosphatase/phosphodiesterase C27A7.1;NUC domain-containing protein)
- nlp-68 (Neuropeptide-like protein 68)
- mig-14 (Protein wntless homolog)
- T05A8.7 (CxC5 domain-containing protein)
- T24D5.3 (RXT2_N domain-containing protein)
- rig-3 (Neuronal immunoglobulin domain-containing protein rig-3)
- col-103 (Nematode cuticle collagen N-terminal domain-containing protein)
- drl-1 (Protein drl-1)
- Y6E2A.4 (SUN domain-containing protein)
- Y59E1B.1 (ncRNA)
- C25H3.10 (F-box domain-containing protein)
- fbxa-69 (F-box domain-containing protein)
- ztf-22 (C2H2-type domain-containing protein)
- cest-27 (Carboxylic ester hydrolase)
- F45D3.4 (uncharacterized protein)
- igdb-3 (Ig-like domain-containing protein)
- lin-29 (C2H2-type domain-containing protein;Zinc finger transcription factor lin-29)
- ZK177.11 (BHLH domain-containing protein)
- C09D4.2 (DUF4773 domain-containing protein)
- hlh-3 (Helix-loop-helix protein 3)
- unc-62 (Homeobox protein unc-62)
- fkh-6 (Forkhead transcription factor fkh-6)
- F35B3.3 (USP domain-containing protein)
- Y81B9A.2 (Ovule protein)
- T19D12.6 (Laminin G domain-containing protein)
- ensh-1 (Fibrinogen C-terminal domain-containing protein)
- gab-1 (Gamma-aminobutyric acid receptor subunit beta)
- cup-16 (uncharacterized protein)
- Y67D8C.9 (Aminopeptidase)
- T13C2.3 (Clip domain-containing protein)
- mab-5 (Homeobox protein mab-5)
- aakg-4 (CBS domain-containing protein)
- T16G12.9 (Regulatory protein zeste)
- C12D5.9 (T20D4.11-like domain-containing protein)
- cat-6 (Protein kinase domain-containing protein)
- F44E2.10 (Malectin domain-containing protein)
- fmil-1 (GAIN-B domain-containing protein)
- C26B9.6 (RING-type domain-containing protein)
- cutl-5 (ZP domain-containing protein)
- B0238.9 (Headcase N-terminal domain-containing protein)
- R13A5.7 (FBA_2 domain-containing protein)
- Y6B3B.1 (Titin-like)
- pros-1 (Homeobox protein prospero homolog 1)
- unc-53 (Adapter protein unc-53;Calponin-homology (CH) domain-containing protein)
- F26A1.9 (Coiled-coil domain-containing protein)
- W03F9.4 (Choline/carnitine acyltransferase domain-containing protein)
- acsd-1 (2-amino-3-carboxymuconate-6-semialdehyde decarboxylase)
- T24E12.10 (BRCT domain-containing protein)
- R04B5.5 (Sorbitol dehydrogenase)
- ttr-5 (Transthyretin-like protein 5)
- H10D12.2 (pseudo)
- acs-25 (AMP-binding domain-containing protein)
- hil-1 (Histone H1.X)
- grk-2 (G protein-coupled receptor kinase 2)
- gldi-9 (Actin interacting protein 3-like C-terminal domain-containing protein)
- kal-1 (WAP-type 'four-disulfide core)
- col-176 (Nematode cuticle collagen N-terminal domain-containing protein)

Structure: male-specific
cells or anatomical parts specific to the male sex
Identifier: WBbt:0005757
Parent terms: is a Sex specific entity; part of male
Child terms with annotated genes: PVZ (2); PVY (3); PVX (6); PVV (4); PGA (1); PDC (5); ccD (165); DVF (2); DVE (1); CEM (351); CP neuron (214); copulatory spicule (63); postcloacal sensillum (17); cloaca (2); diagonal muscle (35); proctodeum (10); CA neuron (5); hook hypodermis (3); gubernacular muscle (24); longitudinal male muscle (17); oblique male muscle (23); male tail seam cell (3); male alae seam cell (1); hook sensillum (358); ray precursor cell (8); ray (456); P11.pa (2); P11.paa (2); P11.pap (2); P11.pp (3); P11.ppa (3); M.dlpa male (1); M.drpa male (1); EF neuron (5); PVU (2); PVS (200); hyp13 (2); hyp7 syncytium male (2); male gonadal cell (246); sex myoblast (15); male genital (2); MCM (2)
